Relations of Homo sapiens HPX in MSigDB transcription factor motif sets, through Pathway Commons

HPX has its expression controlled by ESR1; ESRRA; SMAD1; ZIC2.